Phenotype: Neurofibrillary tangles
Species: Homo sapiens
Database: Human Phenotype Ontology gene annotations
Description: Pathological protein aggregates formed by hyperphosphorylation of a microtubule-associated protein known as tau, causing it to aggregate in an insoluble form.
Identifier: HP:0002185
Synonyms: Neurofibrillary tangles composed of disordered microtubules in neurons; NFTs; Paired helical filaments; Tau-positive neurofibrillary tangles; Tau-positive tangle
Parent terms: is a Cerebral inclusion bodies

Genes with this phenotype in their diseases (23):
- TMEM106B (transmembrane protein 106B): Progressive non-fluent aphasia (ORPHA:100070)
- TOMM40 (translocase of outer mitochondrial membrane 40): Early-onset autosomal dominant Alzheimer disease (ORPHA:1020, very frequent)
- CYLD (CYLD lysine 63 deubiquitinase): frontotemporal dementia and/or amyotrophic lateral sclerosis 8 (OMIM:619132)
- PLA2G6 (phospholipase A2 group VI): PLA2G6-related neurodegeneration, adult-onset (ORPHA:199351, frequent); neurodegeneration with brain iron accumulation 2B (OMIM:610217)
- PRNP (prion protein (Kanno blood group)): Gerstmann-Straussler-Scheinker syndrome (OMIM:137440)
- MAPT (microtubule associated protein tau): supranuclear palsy, progressive, 1 (OMIM:601104, 1/1); Progressive non-fluent aphasia (ORPHA:100070)
- PLAU (plasminogen activator, urokinase): Alzheimer disease type 1 (OMIM:104300)
- PSEN2 (presenilin 2): Alzheimer disease 4 (OMIM:606889); Early-onset autosomal dominant Alzheimer disease (ORPHA:1020, very frequent)
- APOE (apolipoprotein E): Alzheimer disease 4 (OMIM:606889); Alzheimer disease 3 (OMIM:607822); Alzheimer disease 2 (OMIM:104310, 20/20)
- APP (amyloid beta precursor protein): Early-onset autosomal dominant Alzheimer disease (ORPHA:1020, very frequent); Alzheimer disease type 1 (OMIM:104300)
- VCP (valosin containing protein): Progressive non-fluent aphasia (ORPHA:100070)
- PSEN1 (presenilin 1): Alzheimer disease 3 (OMIM:607822); Early-onset autosomal dominant Alzheimer disease (ORPHA:1020, very frequent); Progressive non-fluent aphasia (ORPHA:100070)
- NPC2 (NPC intracellular cholesterol transporter 2): Niemann-Pick disease, type C2 (OMIM:607625)
- ITM2B (integral membrane protein 2B): ITM2B-related cerebral amyloid angiopathy 2 (OMIM:117300)
- SORL1 (sortilin related receptor 1): Early-onset autosomal dominant Alzheimer disease (ORPHA:1020, very frequent)
- VPS13C (vacuolar protein sorting 13 homolog C): autosomal recessive early-onset Parkinson disease 23 (OMIM:616840, 1/1)
- CHMP2B (charged multivesicular body protein 2B): Progressive non-fluent aphasia (ORPHA:100070)
- RAB32 (RAB32, member RAS oncogene family): Parkinson disease 26, autosomal dominant, susceptibility to (OMIM:620923, 1/1)
- GRN (granulin precursor): GRN-related frontotemporal lobar degeneration with Tdp43 inclusions (OMIM:607485); Progressive non-fluent aphasia (ORPHA:100070)
- TREM2 (triggering receptor expressed on myeloid cells 2): Alzheimer disease 17 (OMIM:615080); Early-onset autosomal dominant Alzheimer disease (ORPHA:1020, very frequent); Progressive non-fluent aphasia (ORPHA:100070)
- MPO (myeloperoxidase): Alzheimer disease type 1 (OMIM:104300)
- ABCA7 (ATP binding cassette subfamily A member 7): Alzheimer disease 9 (OMIM:608907)
- NPC1 (NPC intracellular cholesterol transporter 1): Niemann-Pick disease, type C1 (OMIM:257220)

Genes in whose patients this phenotype was looked for and not seen (1):
- PRNP : Spongiform Encephalopathy with Neuropsychiatric Features (OMIM:606688, 0/3)
